Organism: Homo sapiens
Source: ChEA3 tissue library, muscle
Content: genes co-expressed with the factor in samples of this tissue

Co-expressed genes (300):
TCEA2, ARF5, SAMD1, TRAPPC6A, RBM42, MRFAP1, FIZ1, PRCC, CCDC106, RALY, WBP1, EID2, TMEM141, PTOV1, TMEM129, TELO2, PSKH1, NUDT16L1, PGAP3, SCAND1, PNKD, CDIP1, ZNF428, ZNF219, CALM3,
HSPBP1, APBB1, KLHDC8B, PRDX5, ADCK5, BAK1, INTS15, TPRN, MRPL28, FBXL15, SYNGR1, PYGO2, JUP, STRN4, FLOT2, CIB2, TMEM185A, MACROH2A2, PPOX, RAB11B, TARBP2, CACFD1, CDC34, UBALD1, CA11,
ING4, ROGDI, BSG, THAP8, ZFTRAF1, TEAD3, PAXX, TBC1D25, ZNF48, AAMP, CDPF1, DUSP15, MLF2, SPPL2B, DEAF1, CABLES2, AGPAT1, ZNF319, MCRS1, MAP1LC3A, ARMCX6, PGAP6, GTF3C5, CPSF1, SIRT6,
PTPA, TUSC1, ARL8A, DGCR6L, TMEM187, C8orf82, TAF6, RING1, NAXE, TSR2, RHOD, MLST8, PAF1, HSFX1, CHST10, ZNF512B, NT5C, MAD2L2, EMD, GLTPD2, RHOT2, DCAF15, TIMM17B, DDX28, ZNF775,
AJM1, ANTKMT, MPND, SUPT5H, ZBTB22, MCAT, TMUB1, SMIM1, FLOT1, ZNF408, PDXP, PAGR1, SPINDOC, AAAS, LYPLA2, ZNF764, KPTN, SAC3D1, TMEM9, MGAT3, BRAT1, PDRG1, FBXL12, CD2BP2, LRRC14,
TAF6L, FKBP8, UBE2E3, CA5BP1, HSD17B10, RHBDD2, ZCCHC3, BCL2L12, CHMP4B, ZNF362, BOLA1, PHETA1, MED29, GARIN5A, RNF5, CUEDC2, DPP7, HNRNPA0, TSC22D4, TUSC2, DNAJB2, TP53I13, PIGS, CADM4, TMED1,
USP11, MAGEF1, B4GAT1, ABHD17A, PLD3, SEPHS1, PEMT, SLC33A2, SHC2, ZNF384, COMMD7, RABL6, CDK16, ABHD8, WDR6, SUGP1, PAFAH1B3, ISYNA1, NKIRAS2, SARS2, COQ8B, GPR137, CCDC71, RNF208, POLR2E,
C8orf33, DNAJC4, GTF2H4, NME4, TAB1, MOSPD3, TSR3, PATZ1, LLGL1, ATG4B, PACS1, WDR18, SMO, SLC25A39, MRPL10, NME3, EMC8, RNF167, SRF, MEPCE, PRKAR1B, LRRC75B, CHMP1A, MED16, TBKBP1,
LDB1, ZNF513, SCRN2, MBD3, SSNA1, ZNHIT2, ZNF691, PIGQ, PIAS4, RFNG, MVB12A, BBLN, PTDSS2, MRPL49, CBX8, TADA3, ZNF777, SMARCD3, EBF4, B4GALT2, SMARCB1, NFKBIL1, PIP4P1, SLC25A23, ZNF444,
PLPPR3, GET4, BCAT2, KLHDC9, C1orf122, PAOX, PPP2R1A, ZNF689, PUF60, PRICKLE4, CIAPIN1, AMHR2, CTNNBIP1, CALY, PHF13, DIPK1B, IRF2BP1, DXO, CLDN9, OTUD5, RHBDD3, AKAP8L, TMEM121B, SDR39U1, MRPS34,
SZRD1, URM1, MRPL55, FBRS, DPY19L2P3, PPP1R26, NR2F6, UQCC4, PBX2, PQBP1, ZFYVE19, GLI4, CNPPD1, GORASP1, SH3GLB2, ATXN7L3, H1-10, TMEM259, PPP6R1, OXLD1, C10orf95, RANBP3, GNG5, MZT2B, PPIC,
ATP6V0E2, DDX49, CLPTM1, PHC1, MRPS26, PEX19, SF3A2, SARAF, DVL2, TMEM147, ITM2C, TRO, RASL11B, PMVK, NAXD, XRCC1, NOP53, BTBD2, DDR1, SEPHS2, PARS2, PRDX2, EFNA1, ZNF580, PRKRIP1

Transcription factor: ZNF821 (zinc finger protein 821)
